Kinase: BMPR1A (bone morphogenetic protein receptor type 1A)
Species: Homo sapiens
Database: KEA3, Cheng.KSIN library
Content: kinase-substrate interactions compiled by Cheng and colleagues

Substrates (14):
NEUROD1 PRKCD PRKACB SRXN1 RUVBL1 EIF2S1 CSRP3 AIRE SARS1 HCLS1 HLCS ASAP3 BMX ZAP70
